Organism: Canis lupus familiaris
Source: miRDB v6.0
Method: targets predicted by MirTarget, scored from 50 to 100; a score above 80 is most likely real

Predicted targets, score 80 to 90 (31):
ABCA1, ABCA5, ATF1, BHLHE41, CENPE, CXXC4, DNAJC15, DNAJC5B, EML4, ERO1A, FSTL5, LRP6, LRR1, NDP, NDUFB6, NFATC2IP, NTMT2, PDS5B, PKIB, PLS3, RC3H2, RPE, SENP6, SLC35F3, SMIM15,
SPCS3, SSR3, TAB3, TCF19, TIGD4, TRAPPC13

Predicted targets, score 90 to 100 (11):
- MTRF1L (mitochondrial translation release factor 1 like)
- NEDD9 (neural precursor cell expressed, developmentally down-regulated 9)
- TIA1 (TIA1 cytotoxic granule associated RNA binding protein)
- CCNG1 (cyclin G1)
- ADAM22 (ADAM metallopeptidase domain 22)
- TRAM1L1 (translocation associated membrane protein 1 like 1)
- ALS2 (alsin Rho guanine nucleotide exchange factor ALS2)
- FAM149B1 (family with sequence similarity 149 member B1)
- GRPR (gastrin releasing peptide receptor)
- DENND6A (DENN domain containing 6A)
- ANXA7 (annexin A7)

Transcript models since retired from RefSeq, score 80 or more (86):
- XM_003432556
- XM_003433561
- XM_005615603
- XM_005615604
- XM_005615605
- XM_005615606
- XM_005615607
- XM_005615609
- XM_005615611
- XM_005615816
- XM_005617069
- XM_005618153
- XM_005619233
- XM_005623371
- XM_005627725
- XM_005627769
- XM_005627789
- XM_005628465
- XM_005628466
- XM_005629356
- XM_005629357
- XM_005629360
- XM_005633580
- XM_005637773
- XM_005637941
- XM_005637942
- XM_005637944
- XM_005637947
- XM_005637948
- XM_005637949
- XM_005637950
- XM_005637951
- XM_005637952
- XM_005637953
- XM_005640423
- XM_005640424
- XM_005640425
- XM_005640426
- XM_005640427
- XM_005640545
- XM_005640601
- XM_005640714
- XM_005641713
- XM_014107744
- XM_014108639
- XM_014108654
- XM_014108655
- XM_014108656
- XM_014108657
- XM_014108658
- XM_014108659
- XM_014108661
- XM_014109889
- XM_014111042
- XM_014111067
- XM_014111131
- XM_014111242
- XM_014111243
- XM_014111630
- XM_014111631
- XM_014111632
- XM_014111720
- XM_014111721
- XM_014111722
- XM_014112029
- XM_014112735
- XM_014112894
- XM_014113241
- XM_014113457
- XM_014114518
- XM_014115714
- XM_014116442
- XM_014117351
- XM_014118802
- XM_014120446
- XM_014120447
- XM_014120448
- XM_014120449
- XM_014121393
- XM_014121398
- XM_532271
- XM_535985
- XM_537573
- XM_539574
- XM_539698
- XM_541265

microRNA: cfa-miR-532
